Pathway: CHD family mediated chromatin remodeling pathway
Species: Rattus norvegicus
Database: Rat Genome Database Pathway Ontology annotations
Description: The CHD (chromodomain, helicase, DNA binding) family of remodelers has initially been purified from Xenopus laevis. Some CHD remodelers are involved in sliding and ejection of nucleosome to promote transcription while others may have repressive roles.
Identifier: PW:0001409
Parent terms: is a chromatin remodeling pathway
Evidence codes: ISO sequence orthology

Genes annotated directly (14):
- Chd3 (chromodomain helicase DNA binding protein 3): ISO PMID:24880148
- Chd4 (chromodomain helicase DNA binding protein 4): ISO PMID:24880148
- Chd5 (chromodomain helicase DNA binding protein 5): ISO PMID:24880148
- Gatad2a (GATA zinc finger domain containing 2A): ISO PMID:24880148
- Gatad2b (GATA zinc finger domain containing 2B): ISO PMID:24880148
- Hdac1 (histone deacetylase 1): ISO PMID:24880148
- Hdac2 (histone deacetylase 2): ISO PMID:24880148
- Mbd2 (methyl-CpG binding domain protein 2): ISO PMID:24880148
- Mbd3 (methyl-CpG binding domain protein 3): ISO PMID:24880148
- Mta1 (metastasis associated 1): ISO PMID:24880148
- Mta2 (metastasis associated 1 family, member 2): ISO PMID:24880148
- Mta3 (metastasis associated 1 family, member 3): ISO PMID:24880148
- Rbbp4 (RB binding protein 4, chromatin remodeling factor): ISO PMID:24880148
- Rbbp7 (RB binding protein 7, chromatin remodeling factor): ISO PMID:24880148
